Organism: Homo sapiens
Source: ChEA3, ARCHS4 co-expression library
Content: the 300 genes whose expression follows the factor's most closely across public RNA-seq samples

Co-expressed genes (300):
TGFB3, VN2R17P, FOXO1, HMGN1P24, TRAJ53, COL25A1, PLAGL2, HEYL, DUXAP6, ATP5PBP3, PIK3IP1, OR9S24P, MRPS35P2, PLA2G12AP2, ALG1, MTATP6P23, ARL2BP, ALG1L3P, TRAV38-2DV8, SETP15, URM1, CCND3, DOC2GP, NEMP2, CFAP119,
PCYT1A, EDAR, LSM3P5, NAB2, IGKV2-10, SLC39A3, ZNF12, MFNG, RAB11B, MAP4K2, PRSS57, RPS26P4, PPIAP20, TMEM8B, DOK3, SHKBP1, ZFYVE1, NUTF2P4, ISG20L2, ACAP1, GHDC, LIMD2, CD101, PTGER2, MCRIP2,
SHARPIN, TGFB1, ZFP36L2, GMFG, TBC1D10C, STAG3L1, CCL1, BTBD18, PGLS, GPSM3, COL5A3, LYL1, FERMT3, RASAL3, WIPF1, TRIM3, CNPPD1, OR2W1, MARCHF2, ZYX, CACNG8, ABHD17A, CBFA2T3, CARD19, SLX1A,
GGTA1P, RNPS1, LAT, HMGB1P24, SPINK14, MTHFR, CD37, UNC13D, DUSP28, ARHGAP45, B3GAT3, RAB26, PRKCD, EVA1B, EMP3, SSBP4, FXYD5, TRAPPC1, ARPC1B, OAZ1, DPEP2, PAICS, LDLRAP1, NR1H2, RAC2,
PTPRCAP, ORAI1, MAP1S, NDE1P2, SEPTIN1, NFE2, P2RX1, UROS, RALY, AUP1, RCSD1, LCK, PRR7, RASGRP2, RIN3, BORCS6, DVL2, MVB12A, WFIKKN1, CAMTA2, SH3BGRL3, SLC6A12, TRAPPC5, TLE5, FRG1EP,
HEXIM2, SF3A2, DOK1, HDAC10, RASA3, NT5M, PRKD2, SASH3, SH3KBP1, IGHJ2P, S1PR4, LSP1, RAB43, HSPD1, WASH6P, INPP5D, DNASE1L2, ZNF276, RTL5, QPCTL, CSK, ZNF865, CD6, MAP2K2, ARHGAP4,
HAGHL, DOK2, MSLNL, THG1L, BHLHE23, DGKZ, TIGD5, TRPV3, ADGRE2, GNAI2, DRAP1, SPSB3, STAG3L3, PSMB10, CORO7, ZNF70P1, ARHGDIB, FAAP20, PSEN1, PACS1, ETHE1, NPM1, PDLIM2, RGS19, PRAM1,
FLI1, GSPT1, YES1, ARHGEF1, KCNAB2, RAB37, RILPL2, GPR137, FZR1, PRDM15, AIF1, CAMK2G, NFATC1, GLI4, RASSF1, B3GALT4, SINHCAF, PTCRA, CYBA, ATP6V0C, HEXD, RETREG2, DCAF15, CACTIN, HCG27,
HLA-E, WAS, TSPO, OR4K1, NUB1, SLC16A1, YPEL3, TSPAN32, FASTK, TMC8, SELL, ATP2A3, GFI1B, JPT2, MSH5, RNH1, GMIP, FAM78A, TMEM256-PLSCR3, MAF1, ARPC2, TNFRSF1A, LIME1, GSTK1, SLC16A10,
CASP3P1, EME2, NKX1-1, SAMD14, WBP2, SPDYE5, ARFRP1, ZNF831, SERPINB1, ARAF, GIPC3, NOP53, POLD4, ZNF580, XRCC5, PFN1, RHOG, ARSA, CRAT, RPL23AP1, MAX, CARMIL2, CRYL1, SPSB2, DEF6,
UBE2I, FAM89B, PTPN18, R3HDM4, ST3GAL3, ARL17B, ZDHHC24, G3BP1, CAPZB, CCM2, P2RY11, SIT1, PTGS1, IPO5, S100A5, RNF126, MED25, NAPA, MTND6P14, SPNS1, ABHD14B, WWC2, EPRS1, TRIM41, INKA1,
SUN2, AKNA, PARVG, MBD4, DDX11L2, NAA80, RAN, MED16, PPP6R1, MED15P7, MAP3K12, SLC66A2, NAA60, SIRT6, STING1, TAGLN2, IRF2BP1, ARHGEF6, PTGIR, GRK2, MAP3K11, PYCARD, ILF2, PRPF40A, CFL1

Transcription factor: ZNF575 (zinc finger protein 575)
